Disease: dilated cardiomyopathy 1Z
Species: Danio rerio
Database: Alliance of Genome Resources disease annotations
Description: A dilated cardiomyopathy that has material basis in mutation in the TNNC1 gene on chromosome 3p.
Identifier: DOID:0110434
Synonyms: CMD1Z
Parent terms: is a monogenic disease; is a dilated cardiomyopathy
Evidence codes: IEA electronic annotation

Associated genes (2):
- tnnc1b (troponin C type 1b (slow)): implicated via orthology, IEA based on TNNC1 (Hsa)
- tnnc1a (troponin C type 1a (slow)): implicated via orthology, IEA based on TNNC1 (Hsa)
